microRNA set: mir-124
Species: Homo sapiens
Database: miEAA, miRBase Family precursor

microRNAs (3):
hsa-mir-124-1, hsa-mir-124-2, hsa-mir-124-3
